Relations of Homo sapiens SAP30L in MSigDB transcription factor motif sets, through Pathway Commons

SAP30L has its expression controlled by ATP12A; HNF4A; RUNX2; TAL1; TCF3; TCF4.